positive regulation of endothelial cell-matrix adhesion
Homo sapiens, Gene Ontology annotations

Any process that activates or increases the frequency, rate or extent of endothelial cell-matrix adhesion.

Identifier: GO:1904906
Synonyms: up regulation of endothelial cell-matrix adhesion; up-regulation of endothelial cell-matrix adhesion; upregulation of endothelial cell-matrix adhesion
Parent terms: is a positive regulation of cell-matrix adhesion; is a regulation of endothelial cell-matrix adhesion
Regulates: positively regulates endothelial cell-matrix adhesion
Aspect: biological process
Evidence codes: IDA direct assay; IEA electronic annotation; IMP mutant phenotype; TAS traceable author statement

Genes annotated directly (7):
- CEACAM6 (CEA cell adhesion molecule 6): involved in, IMP PMID:16204051
- FUT1 (fucosyltransferase 1 (H blood group)): involved in, IMP PMID:18205178
- GFUS (GDP-L-fucose synthase): involved in, IMP PMID:18205178
- LEF1 (lymphoid enhancer binding factor 1): involved in, TAS (part of endothelial cell) PMID:20123964
- PLPP3 (phospholipid phosphatase 3): involved in, IDA (part of endothelial cell) PMID:20123964; IEA
- RIN2 (Ras and Rab interactor 2): involved in, IMP PMID:22825554
- RRAS (RAS related): involved in, IMP PMID:22825554
